Schizophrenia
Homo sapiens, Human Protein Atlas

Genes (17):
DTNBP1, SYN2, SMARCA2, KCTD13, PRODH, NRXN1, DAO, COMT, RTN4R, SLC1A1, MTHFR, CHI3L1, DRD3, RBM12, DISC1, RGS4, DAOA
